Organism: Homo sapiens
Source: Harmonizome dataset HPO Gene-Disease Associations
Set type: phenotype
Association: gene-phenotype associations by mapping disease genes to disease phenotypes
Measurement: association by data aggregation

Genes (63):
- RFX6 (regulatory factor X6)
- UBR1 (ubiquitin protein ligase E3 component n-recognin 1)
- PIGO (phosphatidylinositol glycan anchor biosynthesis class O)
- BRCA2 (BRCA2 DNA repair associated)
- CHRM3 (cholinergic receptor muscarinic 3)
- WDR35 (WD repeat domain 35)
- DCHS1 (dachsous cadherin-related 1)
- RIPK4 (receptor interacting serine/threonine kinase 4)
- HCCS (holocytochrome c synthase)
- DPYS (dihydropyrimidinase)
- PIGN (phosphatidylinositol glycan anchor biosynthesis class N)
- FGFR2 (fibroblast growth factor receptor 2)
- NBN (nibrin)
- IFT80 (intraflagellar transport 80)
- SALL1 (spalt like transcription factor 1)
- FREM2 (FRAS1 related extracellular matrix 2)
- CHD7 (chromodomain helicase DNA binding protein 7)
- DYNC2I1 (dynein 2 intermediate chain 1)
- MEOX1 (mesenchyme homeobox 1)
- DKC1 (dyskerin pseudouridine synthase 1)
- MID1 (midline 1)
- KMT2D (lysine methyltransferase 2D)
- ROR2 (ROR family WNT receptor 2)
- MKS1 (MKS transition zone complex subunit 1)
- MNX1 (motor neuron and pancreas homeobox 1)
- PRSS1 (serine protease 1)
- FGFR3 (fibroblast growth factor receptor 3)
- KIF7 (kinesin family member 7)
- RAD51C (RAD51 paralog C)
- TBX3 (T-box transcription factor 3)
- PITX2 (paired like homeodomain 2)
- SALL4 (spalt like transcription factor 4)
- POMT1 (protein O-mannosyltransferase 1)
- HOXD13 (homeobox D13)
- PTEN (phosphatase and tensin homolog)
- DYNC2I2 (dynein 2 intermediate chain 2)
- FRAS1 (Fraser extracellular matrix complex subunit 1)
- UPB1 (beta-ureidopropionase 1)
- MED12 (mediator complex subunit 12)
- VANGL1 (VANGL planar cell polarity protein 1)
- TWIST2 (twist family bHLH transcription factor 2)
- WASHC5 (WASH complex subunit 5)
- PQBP1 (polyglutamine binding protein 1)
- WNT5A (Wnt family member 5A)
- WNT3 (Wnt family member 3)
- CCDC22 (CCC complex scaffolding subunit CCDC22)
- IL10RA (interleukin 10 receptor subunit alpha)
- GLI3 (GLI family zinc finger 3)
- NAA10 (N-alpha-acetyltransferase 10, NatA catalytic subunit)
- GDF6 (growth differentiation factor 6)
- PIGV (phosphatidylinositol glycan anchor biosynthesis class V)
- AMER1 (APC membrane recruitment protein 1)
- ZIC3 (Zic family zinc finger 3)
- DYNC2H1 (dynein cytoplasmic 2 heavy chain 1)
- MKKS (MKKS centrosomal shuttling protein)
- FREM1 (FRAS1 related extracellular matrix 1)
- SEMA3E (semaphorin 3E)
- GRIP1 (glutamate receptor interacting protein 1)
- PTDSS1 (phosphatidylserine synthase 1)
- PORCN (porcupine O-acyltransferase)
- GDF3 (growth differentiation factor 3)
- GATA1 (GATA binding protein 1)
- RECQL4 (RecQ like helicase 4)

Gene list: abnormality of the anus
Abnormality of the anal canal. (Human Phenotype Ontology, HP_0004378)
Link: http://compbio.charite.de/hpoweb/showterm?id=HP:0004378
